Organism: Mus musculus
Source: CellMarker 2.0
Tissue: Intestine
Condition: Colorectal Cancer

Marker genes (3):
- Cd274 (CD274 antigen): experiment (PMID 34253638)
- Ikzf2 (IKAROS family zinc finger 2): experiment (PMID 34253638)
- Malt1 (MALT1 paracaspase): experiment (PMID 34253638)

Cell type: Regulatory T(Treg) cell, Intestine, Colorectal Cancer
Cell Ontology: CL:0000815
Papers: Single-cell RNA sequencing reveals distinct cellular factors for response to immunotherapy targeting CD73 and PD-1 in colorectal cancer. Journal for immunotherapy of cancer 2021 (PMID 34253638)
